Organism: Danio rerio
Source: Gene Ontology annotations
Aspect: biological process
Evidence codes: IEA electronic annotation

Genes annotated directly (1):
- abcb9 (ATP binding cassette subfamily B member 9): involved in, IEA

Further genes annotated to more specific terms (6):
- abcb10 (ATP binding cassette subfamily B member 10)
- mfsd1 (major facilitator superfamily domain containing 1)
- slc15a2 (solute carrier family 15 member 2)
- slc15a4 (solute carrier family 15 member 4)
- slc25a39 (solute carrier family 25 member 39)
- slc25a40 (solute carrier family 25 member 40)

GO term: oligopeptide transmembrane transport
The process in which an oligopeptide is transported across a membrane. Oligopeptides are molecules that contain a small number (2 to 20) of amino-acid residues connected by peptide linkages.
Identifier: GO:0035672
Synonyms: oligopeptide membrane transport
Parent terms: is a oligopeptide transport; is a transmembrane transport
Child terms with annotated genes: dipeptide transmembrane transport (3); tripeptide transmembrane transport (3); oligopeptide export from mitochondrion (1); oligopeptide import across plasma membrane (2)
